Organism: Homo sapiens
Source: Enrichr library lncHUB lncRNA Co-Expression
Set type: genes whose expression correlates most with the named gene across public RNA-seq samples
Resource: https://amp.pharm.mssm.edu/lnchub/

Genes (100):
LARGE1, PDLIM3, ZNF483, CNN1, SLMAP, SORBS1, CPED1, MS4A15, STON1-GTF2A1L, CFL2, MRGPRF, CLEC3B, PLCZ1, GARIN3, KIAA1328, FYCO1, NFIC, KMT2E, ACTG2, NDE1, BRD10, ABL1, PIP5K1C, PDILT, DUSP19,
PARD3B, FILIP1L, IGSF9B, LOC102723451, PPP1R12A, CHRNA6, TACC1, MAGI1, STON1, NRXN3, RBFOX2, PRR20E, ASXL3, DACT3, FOXF1, ATP4B, PRR20B, TACR2, HSPB6, RALGPS1, SSTR4, SMTN, CCKAR, ZNF74, ATP4A,
PI4KA, GHRL, TGFBR3, PRKG1, PRR20D, CACNA1C, PRICKLE2, AMBN, HIC2, KCNMA1, KCNMB1, BMPR1A, GPR155, ADRB3, SYNM, KCNE2, RBPMS2, INPP5A, CCSER2, FERMT2, TGFB1I1, DIXDC1, TTLL11, ZFHX3, MAP3K20,
PRR20C, LPP, ZC3H12B, KLHL22, MINAR2, CBLIF, GTF2A1L, IRAG1, SETBP1, LMOD1, PGA4, MED15, FOXN3, GNA11, CALD1, EML1, PGA5, NEXN, C2CD3, SYNPO2, PGM5, ZBED6, PPM1L, PRR20A, POPDC1

Set: LINC01640
